phospholipid transport
Danio rerio, Gene Ontology annotations

The directed movement of phospholipids into, out of or within a cell, or between cells, by means of some agent such as a transporter or pore. Phospholipids are any lipids containing phosphoric acid as a mono- or diester.

Identifier: GO:0015914
Parent terms: is a lipid transport; is a organophosphate ester transport
Child terms with annotated genes: phospholipid transfer to membrane (3); phospholipid efflux (7); phospholipid translocation (36); lysophospholipid transport (3); intermembrane phospholipid transfer (2); ceramide 1-phosphate transport (6)
Aspect: biological process
Evidence codes: IBA biological aspect of ancestor; IEA electronic annotation

Genes annotated directly (3):
- osbpl5 (oxysterol binding protein-like 5): involved in, IBA
- prelid3a (PRELI domain containing 3A): involved in, IBA
- tnfaip8l3 (tumor necrosis factor, alpha-induced protein 8-like 3): involved in, IBA

Genes annotated directly: involved in, IEA (25):
atp8b1 atp8a1 atp8b5b vps13c pitpnc1b pitpnm3 plrdgb atp8b5a pitpnm2 atp8b3 atp11c vps13a atp8b2 atp10b atp11a atp8a2 atp8b4 atp11b pitpnab pitpnc1a pitpnb atp9a atp10a atp9b atp10d

Further genes annotated to more specific terms (46):
abca1a, abca1b, abca7, ano11, ano5a, ano5b, ano6, ano7, ano9b, apoa1a, apoa1b, apoeb, atg9b, cdc50aa, cert1a, clptm1l, cptp, gltpa, gltpd2a, gltpd2b, mfsd2aa, mfsd2ab, mfsd2b, osbpl10a, osbpl10b,
osbpl11, plekha8, plscr3a, serinc5, si:ch211-71m22.1, si:ch211-71m22.3, si:ch211-71m22.5, si:ch73-170d6.4, si:ch73-206p6.1, si:dkey-62k3.6, slc66a2, stard7, tmem41b, triap1, vmp1, xkr6a, xkr6b, xkr8.1, xkr8.2, xkr8.4, zgc:162608
